GOCC_FILAMENTOUS_ACTIN
Homo sapiens, MSigDB 2026.2.Hs, GO cellular component

filamentous actin

Exact source: GO:0031941

Members (31):
- ACTG1 (actin gamma 1)
- MYO3A (myosin IIIA)
- TMSB15C (thymosin beta 15C)
- SPECC1 (sperm antigen with calponin homology and coiled-coil domains 1)
- PDLIM1 (PDZ and LIM domain 1)
- APC2 (APC regulator of Wnt signaling pathway 2)
- PDLIM7 (PDZ and LIM domain 7)
- RAC3 (Rac family small GTPase 3)
- NCKAP1 (NCK associated protein 1)
- PDLIM4 (PDZ and LIM domain 4)
- BLOC1S6 (biogenesis of lysosomal organelles complex 1 subunit 6)
- MYO6 (myosin VI)
- PDLIM5 (PDZ and LIM domain 5)
- LDB3 (LIM domain binding 3)
- KPTN (kaptin, actin binding protein)
- SPECC1L (sperm antigen with calponin homology and coiled-coil domains 1 like)
- MYO1A (myosin IA)
- PRICKLE4 (prickle planar cell polarity protein 4)
- TMSB15B (thymosin beta 15B)
- PDLIM2 (PDZ and LIM domain 2)
- DPYSL3 (dihydropyrimidinase like 3)
- DUSP22 (dual specificity phosphatase 22)
- CARMIL1 (capping protein regulator and myosin 1 linker 1)
- TMSB15A (thymosin beta 15A)
- ARPC3 (actin related protein 2/3 complex subunit 3)
- JAM3 (junctional adhesion molecule 3)
- PDLIM3 (PDZ and LIM domain 3)
- CD2AP (CD2 associated protein)
- MYO1C (myosin IC)
- ESPN (espin)
- MYO18B (myosin XVIIIB)
